Gene list: Hereditary multiple osteochondromas
Species: Homo sapiens
Database: Enrichr library Rare Diseases GeneRIF ARCHS4 Predictions
Set type: genes associated with a disease
Resource: https://www.ncbi.nlm.nih.gov/gene/about-generif

Genes (200):
ITGAV, MRC2, IRS1, SERPINH1, DST, NOMO2, MYO1B, DYNC1H1, SLC39A7, ABL1, CHPF, SPARC, SKI, VCP, NDST1, TENM3, LLGL1, UGGT1, TTYH3, AFDN, IPO7, CHD4, PTK7, GNG12, LRP6,
HMGA2, SLC38A2, FRMD6, DYNC1LI2, AMOTL1, PARVA, NCKAP1, SASH1, COL5A2, FKBP10, COL18A1, TSPAN9, MEGF8, PLOD1, PLXNA1, GPR107, FLNA, FAM168B, SHC1, SH3PXD2A, SPTBN1, KIF5B, NOTCH2, MLEC, DAB2IP,
LGR4, ATP2B4, SEPTIN10, CTNND1, EVC, CNOT12, DDB1, FUBP3, ADAMTS12, RRBP1, APLP2, CLTC, ITGB1, LRP1, NID1, DOCK1, APP, WLS, PRRC2B, ZFYVE9, TEAD2, NLGN2, YES1, NOMO1, HUWE1,
POFUT2, CAPRIN1, FRAS1, TPM4, HDLBP, RAD23B, UBR4, CKAP4, SH3PXD2B, PLOD2, CTNNA1, PXDN, PTPRM, CPD, TRAM2, LMNB2, AJUBA, SEC23A, ATRN, TM9SF3, RAI14, PIP5K1A, LAMC1, FGFR1, ZNF664,
MPZL1, ARHGEF17, POFUT1, TRIP12, COL16A1, ADAM9, ADAMTS7, RAB11FIP5, CLIC4, TNFRSF10B, GANAB, PDIA4, GTF2IP4, ACTN1, ADGRL2, COL4A2, WWC2, TM9SF4, CDH11, FAT1, TNPO1, TRIO, ACIN1, IPO5, JCAD,
ITGB5, PTPRK, HS2ST1, GTF2I, PLCG1, ARHGAP35, DAG1, KDM5C, NFE2L1, DCHS1, AP2B1, FMNL2, CCND1, EPB41L2, SLC39A14, SELENON, EIF4G1, SH3BP4, ANTXR1, CKAP5, DVL3, VCL, FLNB, COL1A2, AFF4,
HEG1, OSMR, AFAP1, MPRIP, ANKRD52, UBFD1, MYOF, KIRREL1, CEMIP2, SLC12A4, CALU, LAMB1, MAP4, SNX33, RYK, SEC61A1, COL4A5, FN1, GNB1, GPC1, GTF3C1, COL5A1, LTBP1, NEO1, FSTL1,
MAP4K4, COL12A1, SCRN1, BPNT2, TEAD1, GALNT2, CANX, SEPTIN2, PANK3, FERMT2, CDC50A, LAMB2, ZC3H7B, MYH10, CRIM1, RCN1, CHST3, DBN1, PTPRS, TJP1, CDC42BPB, COL11A1, TIMP2, SPTAN1, YAP1
